Phenotype: abnormal petrosal ganglion morphology
Species: Mus musculus
Database: Mouse Genome Informatics, Mammalian Phenotype annotations of single-gene genotypes
Description: any structural anomaly of the larger, lower group of sensory neuron cell bodies associated with the glossopharyngeal nerve
Identifier: MP:0001084
Synonyms: abnormal extracraniale ganglion morphology; abnormal inferior glossopharyngeal ganglion morphology; abnormal inferior glossopharyngeal ganglion of the glossopharyngeal (IX) nerve morphology; abnormal petrosal ganglia morphology
Parent terms: is a abnormal glossopharyngeal ganglion morphology
Child terms with annotated genes: small petrosal ganglion (10); absent petrosal ganglion (2)

Genes whose perturbation gives this phenotype (4):
- Nrg1 (neuregulin 1): Nrg1<tm1Gne>/Nrg1<tm1Gne> PMID:9362461
- Erbb2 (erb-b2 receptor tyrosine kinase 2): Erbb2<tm1Gne>/Erbb2<tm1Gne> PMID:9362461
- Neurog2 (neurogenin 2): Neurog2<tm1Fgu>/Neurog2<tm1Fgu> PMID:9539123
- Phox2b (paired-like homeobox 2b): Phox2b<tm1Jbr>/Phox2b<tm1Jbr> PMID:14627719

Further genes annotated to more specific terms (10):
Ntrk3, Chrd, Ntrk2, Erbb3, Bdnf, Ntf3, Eya1, Phox2a, Gfra1, Ntf5
